Organism: Rattus norvegicus
Source: miEAA, miRWalk GO mature

microRNAs (14):
rno-miR-126a-5p, rno-miR-290, rno-miR-25-3p, rno-miR-181a-5p, rno-miR-29b-3p, rno-miR-126a-3p, rno-miR-1-3p, rno-miR-292-5p, rno-miR-16-5p, rno-miR-7a-5p, rno-miR-29c-3p, rno-miR-29a-3p, rno-miR-92b-3p, rno-miR-15b-5p

microRNA set: GO0005789 endoplasmic reticulum membrane
